# inositol-1,4-bisphosphate 1-phosphatase activity

Organism: Sus scrofa
Source: Gene Ontology annotations
Aspect: molecular function
Evidence codes: IBA biological aspect of ancestor; IEA electronic annotation

Catalysis of the reaction: 1D-myo-inositol 1,4-bisphosphate + H2O = 1D-myo-inositol 4-phosphate + phosphate.

Genes annotated directly (2):
- BPNT1 (3'(2'), 5'-bisphosphate nucleotidase 1): enables, IEA
- INPP1 (inositol polyphosphate-1-phosphatase): enables, IEA; IBA

Identifier: GO:0004441
Parent terms: is a inositol bisphosphate phosphatase activity
